Atrioventricular Septal Defect
Homo sapiens, Enrichr library GeDiPNet 2023

Set type: genes associated with a disease
Resource: http://gedipnet.bicnirrh.res.in/

Genes (20):
- ANKRD11 (ankyrin repeat domain 11)
- GJA1 (gap junction protein alpha 1)
- NKX2-6 (NK2 homeobox 6)
- SMARCA4 (SWI/SNF related BAF chromatin remodeling complex subunit ATPase 4)
- GATA1 (GATA binding protein 1)
- HYLS1 (HYLS1 centriolar and ciliogenesis associated)
- TRIO (trio Rho guanine nucleotide exchange factor)
- TBX1 (T-box transcription factor 1)
- GATA4 (GATA binding protein 4)
- INTU (inturned planar cell polarity protein)
- GATA6 (GATA binding protein 6)
- PTPN11 (protein tyrosine phosphatase non-receptor type 11)
- HDAC8 (histone deacetylase 8)
- GDF1 (growth differentiation factor 1)
- CDC45 (cell division cycle 45)
- TBX5 (T-box transcription factor 5)
- SMARCAL1 (SNF2 related chromatin remodeling annealing helicase 1)
- WDPCP (WD repeat containing planar cell polarity effector)
- PUF60 (poly(U) binding splicing factor 60)
- NKX2-5 (NK2 homeobox 5)
